Relations of Homo sapiens CDH5 in curated interaction databases, through Pathway Commons

CDH5 interacts with ACAD11 (IntAct/BioGRID) [PMID 28514442, 33961781]; ACE2 (BioGRID) [PMID 888800000972]; ARVCF (IntAct/BioGRID) [PMID 28514442, 33961781]; ASPM (IntAct/BioGRID) [PMID 28514442, 33961781]; ATF6 (IntAct/BioGRID) [PMID 28514442, 33961781]; ATP13A1 (BioGRID) [PMID 33961781]; BMPR2 (BioGRID) [PMID 26598555]; CAPN15 (IntAct/BioGRID) [PMID 28514442, 33961781]; CCDC8 (BioGRID) [PMID 33961781]; CEP57 (IntAct/BioGRID) [PMID 28514442, 33961781]; CEP78 (BioGRID) [PMID 33961781]; CHST10 (BioGRID) [PMID 33961781]; CSK (BIND/HPRD) [PMID 15861137]; CTNNA1 (IntAct/BioGRID/HPRD) [PMID 9434630, 12003790, 17057644, 28514442, 33961781]; CTNNA2 (IntAct/BioGRID) [PMID 28514442, 33961781]; CTNNB1 (IntAct/BioGRID/HPRD) [PMID 9434630, 12003790, 12413882, 17057644, 18287330, 18662404 and 7 more]; CTNNBIP1 (IntAct) [PMID 18287330]; CTNND1 (IntAct/BioGRID/HPRD) [PMID 9378757, 11855855, 28514442, 33961781]; DAG1 (IntAct/BioGRID) [PMID 28514442, 33961781]; DNAJC1 (IntAct/BioGRID) [PMID 28514442, 33961781]; DSP (BioGRID/HPRD) [PMID 9739078]; EGFR (BioGRID) [PMID 24658140, 25402006]; EPHA2 (HPRD) [PMID 16481735]; EXOG (IntAct/BioGRID) [PMID 28514442, 33961781]; F2RL2 (HPRD) [PMID 17057644].
CDH5 interacts with FGA (BioGRID/HPRD) [PMID 11900554]; FGB (BIND) [PMID 15723073]; GPAM (IntAct/BioGRID) [PMID 28514442, 33961781]; HADHA (IntAct/BioGRID) [PMID 28514442, 33961781]; HADHB (IntAct/BioGRID) [PMID 28514442, 33961781]; HEATR1 (BioGRID) [PMID 33961781]; HTRA4 (IntAct) [PMID 30638949]; IQCB1 (IntAct/BioGRID) [PMID 28514442, 33961781]; ITFG1 (IntAct/BioGRID) [PMID 28514442, 33961781]; JUP (BioGRID/HPRD) [PMID 9434630, 9739078, 12003790, 33961781]; KCNJ11 (IntAct/BioGRID) [PMID 28514442]; KCNJ8 (IntAct/BioGRID) [PMID 28514442, 33961781]; KDR (IntAct/BioGRID/HPRD) [PMID 10428027, 11950700, 18662404, 25657827]; KEAP1 (IntAct/BioGRID) [PMID 28514442, 33961781]; KIDINS220 (IntAct/BioGRID) [PMID 28514442, 33961781]; LRFN1 (IntAct/BioGRID) [PMID 28514442, 33961781]; LTBP1 (IntAct/BioGRID) [PMID 28514442, 33961781]; MACO1 (IntAct/BioGRID) [PMID 28514442, 33961781]; MCRS1 (IntAct/BioGRID) [PMID 28514442, 33961781]; MICU1 (IntAct/BioGRID) [PMID 28514442, 33961781]; MICU2 (IntAct/BioGRID) [PMID 28514442, 33961781]; MYCN (IntAct) [PMID 27728805]; MYO1B (IntAct/BioGRID) [PMID 28514442]; MYO1D (IntAct/BioGRID) [PMID 28514442]; MYO5A (IntAct/BioGRID) [PMID 28514442, 33961781].
CDH5 interacts with MYO5C (IntAct/BioGRID) [PMID 28514442, 33961781]; MYO9B (IntAct/BioGRID) [PMID 28514442]; NBAS (BioGRID) [PMID 33961781]; NCAPG2 (BioGRID) [PMID 33961781]; OSBP (IntAct/BioGRID) [PMID 28514442, 33961781]; P2RX4 (BioGRID/HPRD) [PMID 12088286]; P2RX6 (HPRD) [PMID 12088286]; P2RY2 (BioGRID) [PMID 25657827]; PARD3 (IntAct) [PMID 17057644]; PARD6A (IntAct/HPRD) [PMID 17057644]; PARD6G (IntAct) [PMID 17057644]; PDZD8 (IntAct/BioGRID) [PMID 28514442]; PIK3CB (IntAct/BioGRID) [PMID 28514442, 33961781]; PKN3 (IntAct/BioGRID) [PMID 28514442]; PKP4 (BIND/IntAct/BioGRID/HPRD) [PMID 12426320, 28514442, 33961781]; PLD1 (IntAct/BioGRID) [PMID 28514442, 33961781]; PLD2 (IntAct/BioGRID) [PMID 28514442, 33961781]; PNPLA6 (IntAct/BioGRID) [PMID 28514442, 33961781]; POLR1A (IntAct/BioGRID) [PMID 28514442]; POLR3A (IntAct/BioGRID) [PMID 28514442, 33961781]; POM121 (IntAct/BioGRID) [PMID 28514442, 33961781]; POM121C (BioGRID) [PMID 28514442, 33961781]; POP4 (IntAct/BioGRID) [PMID 28514442, 33961781]; PRKCA (BioGRID) [PMID 22519731]; PTK2 (BioGRID) [PMID 22720799].
CDH5 interacts with PTPN11 (BioGRID/HPRD) [PMID 10681592]; PTPRB (BioGRID/HPRD) [PMID 12234928]; PTPRU (IntAct/BioGRID) [PMID 28514442, 33961781]; RBFA (IntAct/BioGRID) [PMID 28514442, 33961781]; RPL23 (BioGRID) [PMID 33961781]; RRP1 (IntAct/BioGRID) [PMID 28514442]; RYK (IntAct/BioGRID) [PMID 28514442]; SARAF (IntAct/BioGRID) [PMID 28514442, 33961781]; SBF1 (IntAct/BioGRID) [PMID 28514442, 33961781]; SCML1 (IntAct/BioGRID) [PMID 28514442, 33961781]; SGCB (BioGRID) [PMID 33961781]; SGPL1 (IntAct/BioGRID) [PMID 28514442, 33961781]; SHC1 (IntAct/BioGRID/HPRD) [PMID 11950700]; SMG1 (HPRD) [PMID 10428027]; SNRNP200 (IntAct/BioGRID) [PMID 28514442]; SRC (IntAct/HPRD) [PMID 16027153, 16909109]; SREBF2 (IntAct/BioGRID) [PMID 28514442, 33961781]; ST7 (IntAct/BioGRID) [PMID 28514442, 33961781]; TBL2 (IntAct/BioGRID) [PMID 28514442, 33961781]; TIGD5 (IntAct/BioGRID) [PMID 28514442, 33961781]; TJP1 (IntAct) [PMID 18662404]; TMEM39A (IntAct/BioGRID) [PMID 28514442]; TMEM59L (BioGRID) [PMID 33961781]; TMTC3 (IntAct/BioGRID) [PMID 28514442, 33961781]; TNFSF9 (IntAct/BioGRID) [PMID 28514442, 33961781].
CDH5 interacts with TSSC4 (IntAct/BioGRID) [PMID 28514442, 33961781]; UFSP2 (BioGRID) [PMID 33961781]; UTP15 (IntAct/BioGRID) [PMID 28514442]; VANGL2 (IntAct/BioGRID) [PMID 28514442, 33961781]; VCL (BioGRID) [PMID 26923917]; VIM (BioGRID/HPRD) [PMID 12003790]; VTI1B (IntAct/BioGRID) [PMID 28514442, 33961781]; WARS1 (IntAct/DIP) [PMID 20010843]; WDR75 (IntAct/BioGRID) [PMID 28514442, 33961781]; YAF2 (HPRD) [PMID 17057644]; ZMYM1 (IntAct/BioGRID) [PMID 28514442, 33961781]; ZNHIT2 (IntAct/BioGRID) [PMID 28514442, 33961781].
CDH5 is in a complex with CTNNB1 (CORUM) [PMID 17057644, 18662404]; FLT4 (CORUM) [PMID 25800053]; KDR (CORUM) [PMID 18662404, 25800053]; PARD3 (CORUM) [PMID 17057644]; PARD6A (CORUM) [PMID 17057644]; TJP1 (CORUM) [PMID 18662404].